# TET3 (tet methylcytosine dioxygenase 3)

Organism: Homo sapiens
Source: ChEA3 tissue library, endocrine glands
Content: genes co-expressed with the factor in samples of this tissue

Co-expressed genes (300):
RLF, WDR49, MXD1, CHRM4, KYAT1, RPL12P24, MAP3K19, PPP1R15A, RNF114, WDR26, ZNF300, PUM1, OVGP1, ADAM11, DDX6, RP11-456P18.2, TEX10, RP11-14I17.1, MYSM1, MEX3C, RASAL2, ATG14, PEA15, TRPM7, ZNF35,
ZNF207, RP11-767N6.2, ZFYVE26, MARK2P17, LINGO3, UBR4, MARK2P8, ADAM20, NEU1, OSTM1, ASH1L, AKAP17BP, POU2F1, ADNP2, AP5Z1, KPNA4, POU4F3, NEMP1, ATP6V0D1, CCDC17, LGALS8, SEC61A2, PPT1, ELL, HEXB,
TSC1, POU5F1P4, GATAD2B, ZNF317, SLC23A1, DLX2, TCF24, AC006539.3, TRHR, RNF185, NUP58, ARL5B, UBXN7, M6PR, MIA, ZNF654, RBM15, GLA, QSOX2, RP11-393I2.2, PLD6, EAF1, GHC-602D8.2, GEM, RP11-18B3.3,
ZNF878, SNX8, ZFYVE1, RP11-45M22.4, GAPVD1, RP11-392O18.2, TMBIM6, ODC1, CLDN19, KRT18P4, NUTM2E, NUFIP2, LHX4, LZTFL1, RELT, GALR2, ILRUN, HMGB1P14, TFAP2E, CTD-2540L5.9, XKR6, PPM1AP1, LATS2, TMEM38B, PDC,
LCORL, ADAM21, ARL8B, RP1-232L22__A.1, IQCJ, SLC3A2, MFAP3, RRN3, DPPA2P2, RBM24, CCNT1, REC114, CBL, DIP2B, MTND4P32, LSMEM1, LY96, SACK1G, FREY1, SNAPC1, NFAT5, MED13, MTND5P26, ZNF292, MOB1A,
SLC7A5P2, HRH1, SIRT1, ZBTB40, TAS2R9, ZNF670, AGFG1, ADCY10, SON, RP11-309L24.4, MEP1B, TAF5, CELF1, CH507-236L23.2, CH507-338C24.2, LYPD1, GPC5, LAMP2, RBM19, RRAGD, CCDC83, TAF9, ZBTB11, TBC1D22B, ZNF441,
HNRNPC, CTD-2114J12.1, GBA1, GPR79P, RP11-417N10.3, RP11-723O4.3, CREBRF, MED1, DOHH, PPRC1, ATP6V1C1, LIN54, RB1CC1, KHDC4, FBXO28, CBX5P1, GPBP1L1, UBR5, PPM1D, MAP7D2, TAF2, KDM6A, MIPEPP1, DNA2, LAMP1,
PSMA2P1, ELK1, DIAPH3, RBM27, TNKS2, SBNO1, FBXW7, ATP8A2P2, HECTD2, KDM5C, OR2L13, SRP72P2, POU1F1, RPL21P121, RP11-737O24.3, CTD-2410N18.5, CD300LB, AOC2, PRDX3P3, SLC25A44, LRRC37A15P, CCNT2, IQUB, UAP1L1, UTP20,
CLK3P2, RPL7AP65, CHD2, C5orf34, FUBP1, WNT16, ERF, ZNF473, ALKBH1, ATP6V0E1, ARL13B, FAM53C, SMG1, SAMD8, ZSCAN20, SLC7A5P1, RP11-468O2.1, SKIL, UBQLN1, KLHL11, DMRTA1, KIDINS220, HNRNPK, RP11-361M10.3, SCYL2,
TET2, CDK2, CTNS, NUP153, HMGB1P7, TUFT1, AC006355.3, AC004945.1, AMH, CBARP, NPM1P26, BRAF, OGFOD1P1, MTCYBP32, WASHC5, B3GNT5, AFF4, ATP6V1B2, INTS2, RP11-18B3.2, SPATA31F1, RC3H2, RP11-320L11.2, FLCN, NOC3L,
TOP3A, ZNF322P1, PPP2R2A, PLEKHF2, RAPGEF6, SRFBP1, DVL2, ARIH1, SOCS4, CLTC, POLR3D, SHOX2, HAUS2, RP11-1070B7.3, TPTE2, KLHL24, AC007279.2, SNX32, ATP6V1H, MTATP6P19, YES1, GABPA, ATXN1L, APC2, SLC12A6,
SPATA25, BTBD1, GAD2, NPTN, AP004290.1, NFYA, TEAD1, OR11M1P, NFKBIB, MARK3P3, LRTM3, LRRC66, CAVIN1, RAB8B, CHD1, ZNF695, USP36, MRPS15P1, CD164, ZBTB34, C2orf66, FOXN2, RP11-575G13.2, AC004980.7, APOBEC4
